Disease: Diamond-Blackfan anemia 15 with mandibulofacial dysostosis
Species: Homo sapiens
Database: Rat Genome Database disease ontology annotations
Description: A Diamond-Blackfan anemia characterized by Diamond-Blackfan anemia and mandibulofacial dysostosis (micrognathia, downslanting palpebral fissures, submucosal cleft palate or bifid uvula, and malar hypoplasia) that has material basis in heterozygous mutation in the RPS28 gene on chromosome 19p13.2.
Identifier: DOID:0111894
Synonyms: DBA15; RPS28-RELATED CONDITION
Parent terms: is a autosomal dominant disease; is a Diamond-Blackfan anemia; is a Mandibulofacial Dysostosis
Evidence codes: IAGP association of genotype and phenotype

Genes annotated directly (1):
- RPS28 (ribosomal protein S28): IAGP from OMIM; IAGP from ClinVar PMID:24942156; IAGP from ClinVar PMID:25741868; 1 more
